PMC10273900-pat-0090-0166-s01.pdf-12-PIK3CA PIK3CA
Homo sapiens, Enrichr library Rummagene kinases

Study: PMC10273900
Set type: gene sets mined from supplementary tables of open-access papers
Resource: https://rummagene.com/

Genes (11):
AKT1, BRAF, ERBB2, FBXW7, KIT, KRAS, NRAS, PIK3CA, PTEN, SMAD4, TP53
